Organism: Homo sapiens
Source: Harmonizome dataset GO Biological Process Annotations
Set type: biological process
Association: gene-biological process associations from curated gene annotations
Measurement: association by literature curation

Genes (75):
- ATCAY (ATCAY kinesin light chain interacting caytaxin)
- ATG5 (autophagy related 5)
- ATG7 (autophagy related 7)
- ATP2B4 (ATPase plasma membrane Ca2+ transporting 4)
- BAK1 (BCL2 antagonist/killer 1)
- BAX (BCL2 associated X, apoptosis regulator)
- BDKRB2 (bradykinin receptor B2)
- BRCA1 (BRCA1 DNA repair associated)
- CAV1 (caveolin 1)
- CBLC (Cbl proto-oncogene C)
- CD300A (CD300a molecule)
- CEP43 (centrosomal protein 43)
- CNKSR3 (CNKSR family member 3)
- CTBP1 (C-terminal binding protein 1)
- DDIT4 (DNA damage inducible transcript 4)
- DKK1 (dickkopf Wnt signaling pathway inhibitor 1)
- DMD (dystrophin)
- DMTN (dematin actin binding protein)
- ERRFI1 (ERBB receptor feedback inhibitor 1)
- FOXP3 (forkhead box P3)
- GPD1L (glycerol-3-phosphate dehydrogenase 1 like)
- HYAL2 (hyaluronidase 2)
- IBTK (inhibitor of Bruton tyrosine kinase)
- INPP5J (inositol polyphosphate-5-phosphatase J)
- INPP5K (inositol polyphosphate-5-phosphatase K)
- KLF15 (KLF transcription factor 15)
- LRRK1 (leucine rich repeat kinase 1)
- MECP2 (methyl-CpG binding protein 2)
- MLXIPL (MLX interacting protein like)
- MVP (major vault protein)
- NCK1 (NCK adaptor protein 1)
- NCK2 (NCK adaptor protein 2)
- NF2 (NF2, moesin-ezrin-radixin like (MERLIN) tumor suppressor)
- NOC2L (NOC2 like nucleolar associated transcriptional repressor)
- NTF3 (neurotrophin 3)
- PAQR3 (progestin and adipoQ receptor family member 3)
- PARD3 (par-3 family cell polarity regulator)
- PDE4D (phosphodiesterase 4D)
- PPEF2 (protein phosphatase with EF-hand domain 2)
- PPM1F (protein phosphatase, Mg2+/Mn2+ dependent 1F)
- PPP2CA (protein phosphatase 2 catalytic subunit alpha)
- PPP2R1A (protein phosphatase 2 scaffold subunit Aalpha)
- PRKCD (protein kinase C delta)
- PRKCZ (protein kinase C zeta)
- PSEN1 (presenilin 1)
- PTK6 (protein tyrosine kinase 6)
- PTPN2 (protein tyrosine phosphatase non-receptor type 2)
- PTPN6 (protein tyrosine phosphatase non-receptor type 6)
- RACK1 (receptor for activated C kinase 1)
- SAMSN1 (SAM domain, SH3 domain and nuclear localization signals 1)
- SEMA4D (semaphorin 4D)
- SET (SET nuclear proto-oncogene)
- SFRP1 (secreted frizzled related protein 1)
- SFRP2 (secreted frizzled related protein 2)
- SH3BP5 (SH3 domain binding protein 5)
- SIN3A (SIN3 transcription regulator family member A)
- SIRT1 (sirtuin 1)
- SIRT2 (sirtuin 2)
- SMAD7 (SMAD family member 7)
- SNCA (synuclein alpha)
- SNTA1 (syntrophin alpha 1)
- SNX6 (sorting nexin 6)
- SOCS1 (suppressor of cytokine signaling 1)
- SOCS4 (suppressor of cytokine signaling 4)
- SOCS5 (suppressor of cytokine signaling 5)
- SPI1 (Spi-1 proto-oncogene)
- SPINK1 (serine peptidase inhibitor Kazal type 1)
- SPRED1 (sprouty related EVH1 domain containing 1)
- SPRED2 (sprouty related EVH1 domain containing 2)
- SPRY2 (sprouty RTK signaling antagonist 2)
- SRCIN1 (SRC kinase signaling inhibitor 1)
- TAF7 (TATA-box binding protein associated factor 7)
- TWIST1 (twist family bHLH transcription factor 1)
- ZFYVE28 (zinc finger FYVE-type containing 28)
- ZGPAT (zinc finger CCCH-type and G-patch domain containing)

Gene list: negative regulation of cellular amino acid metabolic process
Any process that stops, prevents, or reduces the frequency, rate or extent of the chemical reactions and pathways involving amino acid. (Gene Ontology, GO_0045763)
Link: http://amigo.geneontology.org/amigo/term/GO:0045763
